Organism: Homo sapiens
Source: miEAA, miRTarBase mature

microRNAs (83):
hsa-let-7e-5p, hsa-miR-1-3p, hsa-miR-1185-5p, hsa-miR-1252-3p, hsa-miR-1271-3p, hsa-miR-1283, hsa-miR-1296-5p, hsa-miR-1298-5p, hsa-miR-16-5p, hsa-miR-17-5p, hsa-miR-1909-5p, hsa-miR-1914-5p, hsa-miR-192-5p, hsa-miR-1976, hsa-miR-215-5p, hsa-miR-218-5p, hsa-miR-221-3p, hsa-miR-29b-3p, hsa-miR-3074-5p, hsa-miR-328-3p, hsa-miR-331-3p, hsa-miR-33b-3p, hsa-miR-34a-5p, hsa-miR-3646, hsa-miR-3652,
hsa-miR-3679-5p, hsa-miR-3978, hsa-miR-4326, hsa-miR-4430, hsa-miR-4474-3p, hsa-miR-4505, hsa-miR-4523, hsa-miR-4699-5p, hsa-miR-4722-3p, hsa-miR-4763-5p, hsa-miR-4796-3p, hsa-miR-484, hsa-miR-505-3p, hsa-miR-515-3p, hsa-miR-519d-3p, hsa-miR-519e-3p, hsa-miR-520g-3p, hsa-miR-520h, hsa-miR-548a-5p, hsa-miR-548ab, hsa-miR-548ad-5p, hsa-miR-548ae-5p, hsa-miR-548ak, hsa-miR-548am-5p, hsa-miR-548ap-5p,
hsa-miR-548aq-5p, hsa-miR-548ar-5p, hsa-miR-548as-5p, hsa-miR-548au-5p, hsa-miR-548ay-5p, hsa-miR-548b-5p, hsa-miR-548bb-5p, hsa-miR-548c-5p, hsa-miR-548d-5p, hsa-miR-548h-5p, hsa-miR-548i, hsa-miR-548j-5p, hsa-miR-548o-5p, hsa-miR-548w, hsa-miR-548y, hsa-miR-550a-3-5p, hsa-miR-550a-5p, hsa-miR-5587-5p, hsa-miR-559, hsa-miR-5787, hsa-miR-6083, hsa-miR-6131, hsa-miR-615-3p, hsa-miR-619-5p, hsa-miR-6506-5p,
hsa-miR-653-3p, hsa-miR-664a-3p, hsa-miR-6727-3p, hsa-miR-6747-3p, hsa-miR-6842-3p, hsa-miR-6894-3p, hsa-miR-877-3p, hsa-miR-92a-3p

microRNA set: MKI67
